WAY-324894
Homo sapiens, Probes & Drugs

Targets (5):
- CYP1A2 (cytochrome P450 family 1 subfamily A member 2): biochemical pActivity 5.0
- CYP2C19 (cytochrome P450 family 2 subfamily C member 19): biochemical pActivity 4.9
- HSD17B10 (hydroxysteroid 17-beta dehydrogenase 10): biochemical pActivity 4.4
- TGR: biochemical pActivity 4.3
- MAPK1 (mitogen-activated protein kinase 1): biochemical pActivity 4.9
